Relations of Homo sapiens TTC29 in curated interaction databases, through Pathway Commons

TTC29 interacts with ABCE1 (BioGRID) [PMID 25659154]; ANKFY1 (BioGRID) [PMID 26186194]; CDK18 (BioGRID) [PMID 26186194, 28514442, 33961781]; CSTF2 (BioGRID) [PMID 26186194]; DHX16 (IntAct/BioGRID) [PMID 26186194, 28514442]; EIF5B (IntAct/BioGRID) [PMID 26186194, 28514442]; FBXW8 (IntAct/BioGRID) [PMID 26186194, 28514442, 33961781]; IKBIP (IntAct/BioGRID) [PMID 26186194, 28514442]; LSG1 (IntAct/BioGRID) [PMID 26186194, 28514442]; MACF1 (BioGRID) [PMID 26186194]; NELFE (BioGRID) [PMID 26186194]; OBSL1 (IntAct/BioGRID) [PMID 26186194, 28514442, 33961781]; PPIL4 (IntAct/BioGRID) [PMID 28514442]; SUPT6H (IntAct/BioGRID) [PMID 26186194, 28514442, 33961781]; TAF8 (IntAct/BioGRID) [PMID 26186194, 28514442]; TBL1XR1 (BioGRID) [PMID 26186194]; ZBTB9 (BioGRID) [PMID 33961781]; ZMYND12 (IntAct/BioGRID) [PMID 32296183].